Gene set: H3K36me3_CD4 Memory Primary Cells
Species: Homo sapiens
Database: Harmonizome dataset Roadmap Epigenomics Histone Modification Site Profiles
Set type: histone modification site profile
Association: gene-histone modification site profile associations by modification of histone near gene in cell or tissue
Measurement: histone DNA-binding by ChIP-seq

Genes (140):
ABCF3, ACTA2, AKNA, ANKMY1, AURKAP1, B3GALT4, C8orf44, C8orf44-SGK3, CAP1, CPT1B, CRIPAK, CUL9, CYCSP52, DNAJB14, EBLN2, EEF1G, ELMO3, FLJ42393, GMPPB, GPR174, GSKIP, GVINP1, HINFP, HUS1B, IL18R1,
ITPRIP, KLRA1P, KRT10-AS1, LOC100129034, LOC100129361, LOC100505716, LOC100652768, LOC728024, MBNL1, MCM9, MIR103A2, MIR103B2, MIR1207, MIR1827, MIR186, MIR195, MIR21, MIR302A, MIR302B, MIR302C, MIR3130-1, MIR3130-2, MIR3662, MIR3916, MIR4298,
MIR4315-1, MIR4315-2, MIR4517, MIR4657, MIR4659A, MIR4659B, MIR4685, MIR4691, MIR4697, MIR4698, MIR4706, MIR4709, MIR4721, MIR4745, MIR5047, MIR548AD, MIR548C, MIR761, MIRLET7F1, MRPL46, MRPS11, MYG1, NBPF10, PHF3, POLR1H,
RPS15A, RUNX1-IT1, SCAPER, SCARNA1, SCARNA11, SCARNA15, SLC13A3, SLC23A3, SNHG14, SNHG29, SNORA10, SNORA22, SNORA27, SNORA33, SNORA53, SNORA58, SNORA61, SNORA62, SNORA67, SNORA68, SNORA70, SNORA72, SNORA8, SNORD10, SNORD100,
SNORD102, SNORD105B, SNORD116-14, SNORD119, SNORD11B, SNORD124, SNORD138, SNORD15B, SNORD19, SNORD1B, SNORD22, SNORD29, SNORD30, SNORD31, SNORD34, SNORD35A, SNORD42A, SNORD4A, SNORD4B, SNORD51, SNORD58C, SNORD66, SNORD69, SNORD7, SNORD83A,
SNORD86, SNORD88A, SNORD88B, SNORD91B, SNORD97, STOML2, TAF10, TAS2R4, TMED10P1, TSSK4, UBC, VCPIP1, ZMAT2, ZNF609, ZSCAN16
